Organism: Homo sapiens
Source: ChEA3 tissue library, all tissues
Content: genes co-expressed with the factor in samples of this tissue

Co-expressed genes (300):
RAD9B, CSAG2, RP11-347C18.4, PHB1P19, DLGAP2, ZNF439, ZNF804B, FBXW7, RPL7P36, SETP14, AC022182.2, NPAT, ZNF714, C18orf32, DLX6, ARL14EP, EFCAB5, TCEAL7, COPS4, BMPR1B, RP11-497K15.1, MORF4L1, PTBP2, CMTM7, SUMO1,
ANKRD10, AC073551.1, RP11-507M3.1, MARCHF6, AC008592.3, ZNF569, ZNF876P, FAM163A, RP11-240E2.2, TRA2A, HSF2, CEP57, RNF2, HNRNPDL, AL590762.6, NREP, TMEM209, SRP9, DTWD1, BLZF1, SETP20, LL22NC03-80A10.6, RO60, GOLGA8EP, MLLT11,
ZNF625, HAUS3, CXADR, SNRPE, PDCL, SEM1, MTF2, SKP1, RPL7P17, COQ10B, AC007325.1, SNRPG, UBE2N, BMS1P15, ALG11, ZNF253, YWHAQ, ZNF626, ZNF260, PFN2, ZNF420, SETD4, RP11-1016B18.1, EIF4E, ZDHHC17,
ZNF566, RP11-486A14.1, ZNF254, ZNF826P, IDH1, GLB1L3, GNRHR, NAE1, XKR5, CHEK2, PAN3, FKBP3, KRTAP9-6, MRE11P1, PCDHA9, MRPL50P2, ZNF93, CTC-281F24.3, CBX5, ANOS2P, LHFPL5, PLEKHA5, ZNF486, SUGT1, CTD-2542C24.2,
SARNP, MAGEH1, NFYB, CFAP92, ZNF738, CRYZL1, NANOG, RP11-33B1.1, LSM5, ZNF33B, KIFAP3, TERF1, SRSF3, SRFBP1, TUBB8P2, GOLGA8VP, AC004813.1, POC5, MCTS1, MSANTD1, PEX7, GANC, SUMO2, PCMTD2, CEP68,
MOB4, LIAS, TCHP, PCDHB5, RPL21, MOB3B, CNOT2, IMMP1L, RP11-226E21.4, BTF3L4, SLC25A53, ZNF529, NSUN6, SMIM8, ZBTB33, ZNF670, TAF7, RP11-611O2.3, UBE2B, NCMAP, GSKIP, ZMYM1, AGA, ACAA2, N4BP2,
RP11-552F3.12, MRPS18C, NAA16, COMMD6, COMMD1, ZNF771, EEF1E1, HSDL1, MFAP1, AK6, ZNF281, SRSF6, RP11-74M13.4, ZC3H11B, ATXN10, DNMT3A, KLHDC2, DPY19L3, FANCB, PPP2R3C, PAK1IP1, SETBP1, POLN, ATP23, CALM2,
COPS8, ZFP42, RP11-539G18.1, C9orf72, HMGN3, SSBP2, ZNF713, TMEM184C, DPYSL2, OLA1P3, ZNF585A, CDO1, HELLS, SAR1A, LAMTOR3, HAUS1, RP11-567M21.3, RP11-65N13.6, MMS22L, ZNF814, IFT25, MARK1, LRRC57, CEP135, OTUB2,
DBT, RP1-283E3.4, VASH2, H2AZ1, ADCY10P1, TCF4, GJB7, YWHAQP5, RPL39L, FBXO11, TMEM161B, ZNF730, HMGB1, BAG4, TMEM213, HSPB1P2, THUMPD1, MAPK1IP1L, MAGT1, ZNF300, ZNF468, SRP14, RPL31P2, PSMC6, ZNF197,
ZNF43, ZNF121, ZNF286B, MARCKS, HMGB1P8, FBXL2, OR4A14P, ATP5MK, ZNF542P, VWA7, EIF1B, RP3-449O17.1, RP1-128O3.5, PHB1P8, CTD-2206N4.4, SOX11, ZCRB1, TCF23, ZNF470, PPP1R9A, ENAH, TLK1, NUP42, ZNF674, PSMA3,
RP11-77H9.1, RP11-203L2.3, CD33, ZNF677, GTF2A2, CCNJ, KLHL7, RPL7P11, PXYLP1, MAIP1, RBX1, NASP, MED6, WNK3, WSB1, CRIPTO3, AC009133.23, NUDT11, KCNJ5, PRDX3, RP11-411B10.4, CD99P1, RP11-345J4.5, ZNF567, COXFA4,
PJA1, RPL7, NSMAF, PSPHP1, HNRNPA1P14, G2E3, ZNF880, GPATCH2, MYCBPAP, NR6A1, MACIR, ZNF549, DBR1, CCDC90B, DNAJC5G, SUCLA2, UBE2V2, DPH6, PPIL4, SH3BGRL, AK4, JKAMP, C1DP1, ZNF649, ZNF28

Transcription factor: ZNF682 (zinc finger protein 682)
